Organism: Homo sapiens
Source: Harmonizome dataset CTD Gene-Chemical Interactions
Set type: chemical
Association: gene-chemical associations by manual literature curation
Measurement: association by literature curation

Genes (11):
- GJA1 (gap junction protein alpha 1)
- FOS (Fos proto-oncogene, AP-1 transcription factor subunit)
- GABRB1 (gamma-aminobutyric acid type A receptor subunit beta1)
- GABBR1 (gamma-aminobutyric acid type B receptor subunit 1)
- ALDH2 (aldehyde dehydrogenase 2 family member)
- CYP2E1 (cytochrome P450 family 2 subfamily E member 1)
- GABRA2 (gamma-aminobutyric acid type A receptor subunit alpha2)
- GJB2 (gap junction protein beta 2)
- SLC2A1 (solute carrier family 2 member 1)
- GLRA1 (glycine receptor alpha 1)
- GAST (gastrin)

Gene set: Chloral Hydrate
An organochlorine compound that is the hydrate of trichloroacetaldehyde. (Chemical Entities of Biological Interest Ontology, CHEBI_28142)
Link: http://ctdbase.org/detail.go?type=chem&acc=D002697
